Transcription factor: NR3C2 (nuclear receptor subfamily 3 group C member 2)
Species: Homo sapiens
Database: ChEA3 tissue library, urinary
Content: genes co-expressed with the factor in samples of this tissue

Co-expressed genes (300):
ESRRG, PPARGC1A, TFCP2L1, PTGER3, ARHGAP24, PRKAA2, CASR, PKP4, PDE1A, ATP1B1, COL4A3, ATP1A1, ENAM, TRIM2, CADPS2, COBLL1, SEMA6D, KCNJ10, ATP6V1A, IVNS1ABP, ANK2, EGF, TNS1, PLCL1, COL4A4,
ARL15, TAPT1, RAPGEF4, RNF180, GRAMD1C, MOB1B, DNM3, PREPL, RNF150, SLC38A11, CYFIP2, PIK3C2G, DDAH1, ACADL, CGNL1, LRP2, PPP1R21, NPNT, SYPL2, NDUFS1, HOXD8, PLCL2, VAV3, KANSL1L, SEPSECS,
PRDM16, FGF9, HLF, KCNJ16, ZNF385B, SLC8A1, ZBTB20, SULT1C2, PTPN4, PHYHIPL, CYP4V2, AMIGO1, NFIA, MAGI3, CLCN5, CDC42BPA, KCNJ1, STAP1, LURAP1, NPM1P25, SACM1L, MTMR10, MGAT4A, TBC1D19, KNG1,
SUCNR1, UBR3, PARD3B, SCIN, SEC62, EFHD1, TBC1D1, IQGAP2, SLC25A12, GABRA2, ILDR1, SCN2A, ST6GAL1, NMNAT3, ITPR1, SIM1, RRAGD, CHL1, CDKL2, KLHL3, TMEM207, WNK1, CPEB4, BSND, NCOA1,
TMEM213, ANGPTL1, ZHX3, AFTPH, TRAK2, PCYOX1, SLC25A4, PXK, UGT8, ACACB, KLF9, NDNF, GRB14, SLC4A4, STK32B, CLMN, CTSO, CPEB3, KAT2B, ACSS1, AMY2B, ATP8A1, ATP6V0A4, SLC30A9, APBB2,
NOSTRIN, NPY1R, PRKD1, AGTR1, PKHD1, ACP3, PPP2R5A, TMEM150C, MITF, PPP2R3A, AFF1, MAGI1, PFKFB2, ACSS3, ERO1B, LRRK2, PTH2R, MTURN, AKR7L, TEK, WLS, UPP2, WDSUB1, NFASC, MTR,
MYO9A, ESRRB, RNPC3, SNX29, DEPTOR, RNF152, ARHGEF3, ZMYND12, SLC26A7, HSPB7, VEPH1, EMX1, EPCAM, PDE8B, EMCN, SEMA3G, AIF1L, F11, PKD2, LGR4, LPL, ATF2, ETFDH, RBM47, SYNE1,
THRA, PROX1, LNX1, FMO6P, ITPKB, SELENOP, SLC60A1, MUC15, MAN1A1, MEF2A, NNT, WDFY3, KIDINS220, TMEM72, CLDN16, CLDN10, MPC1, IGSF11, PRKCE, PPM1A, GAB1, ACADM, MTARC2, CPEB2, IGIP,
RCAN2, DMXL1, ERBB4, TLN2, SLC16A12, A1CF, AC005042.2, SCTR, MMUT, GIPC2, TFAP2B, CRY2, MTFR1L, DNAJC6, CSRNP3, SNRK, SOSTDC1, SCP2, SOX5, TIMP3, SPATA6, SORT1, HIBCH, ADCY5, CTBS,
TRPM3, OXCT1, SETBP1, PRMT9, DHFR2, RGPD3, DNAH7, ANK3, USP24, PLCZ1, SGK2, AK4, MYRIP, CDC14A, IDH2, SLC25A27, ENPP5, STAM2, ADHFE1, PNPT1P1, WNK4, STON1, AC132008.1, KL, TLR5,
AHCYL1, MOCS2, CTBP2P8, SLCO4C1, MCEE, CDH16, ADH6, FMO5, RGL1, AC098614.2, LIFR, ATP6V1B1, PTPRG, RP11-674I16.2, FAM107A, CPVL, CPT1A, RP11-459D22.1, SELP, DNAJC27, AFM, CRHBP, NAP1L5, VIL1, RP11-52I18.1,
GPHN, BCAS2P2, RP4-798A17.5, NELL1, FMO4, MMAA, NCKAP5, DAB2, CACNA2D3, HGD, MST1L, FRMD3, RANBP3L, RP11-512F24.1, MTND1P16, GRM1, SPATA13, JADE1, ITPR2, FTOP1, CDC42P6, TCEA3, ELOCP21, CLASP1, PPM1L
